LK-2
Homo sapiens, Enrichr library DepMap CRISPR GeneDependency CellLines 2023

Set type: genes whose CRISPR knockout reduces the fitness of a cancer cell line
Resource: https://depmap.org/

Genes (490):
AARS2, AASDHPPT, ABHD17A, ACAD9, ADAT2, ADAT3, ADRM1, AHCYL1, AIFM1, AKTIP, ALG10B, ANKRD52, AP1G1, AQP7, ARF1, ARPC2, ARPP19, ASCC3, ASS1, ATP5MC2, ATP5ME, ATP5MG, ATP5PF, ATXN10, ATXN7L3,
AURKAIP1, B4GALT7, BAP1, BAZ1B, BCS1L, BET1, BLTP2, BMF, BMPR1A, BRAT1, BRD1, BRD7, BTAF1, C17orf75, C18ORF21, C9orf78, CA5A, CACYBP, CAMLG, CAND1, CASC3, CBFB, CCDC12, CCDC6, CDC25A,
CDIN1, CENPF, CENPO, CENPP, CENPQ, CEP85, CHCHD3, CHTF18, CHTF8, CIAO2A, CIRSR, CIT, CKS2, CLDN6, CMC1, COA5, COA6, COA7, COG6, COQ2, COQ3, COQ5, COQ7, CORO6, COX10,
COX11, COX19, COX5B, COX6B1, COX6C, CPD, CPOX, CRYGD, CTAGE9, CTC1, CTNNB1, CWC25, CXXC1, CYC1, DARS2, DCP2, DDX1, DDX28, DEFB129, DET1, DHRS13, DHX35, DICER1, DLX5, DMRTB1,
DNLZ, DOLK, DPH6, DRAP1, DROSHA, DSTN, DUXA, E2F3, EDC4, EEF1A1, EHMT2, EIF3K, EMC4, ENO1, EP300, EPOP, ERAL1, ESCO2, EXOC8, EXT1, EXT2, EXTL3, FAF2, FAM229A, FAM50A,
FARS2, FASTKD5, FBLIM1, FBXO42, FCGR1A, FGFR1, FKBP1A, FOXM1, FOXP1, FPGS, FURIN, GAGE12H, GART, GATC, GCN1, GCSH, GET1, GET4, GGT1, GGTLC1, GLMN, GLRX3, GLRX5, GNAI1, GOLGA6B,
GOLGA8N, GOLGA8R, GOLT1B, GPATCH1, GPI, GRAP, H3-3B, HAP1, HARS2, HEATR3, HEMK2, HIGD2A, HK2, HNRNPA1, HNRNPA1L2, HSD17B10, HSD17B12, HSPA14, HTRA4, HUS1, ICE2, IGF1R, IGF2BP2, IGLON5, IMPDH2,
INS, INTS4, IREB2, IRS2, IST1, ITGAV, KAT2A, KCNJ9, KDM8, KIAA2013, KIF14, KLF4, KLHL11, KRT8, KRTAP10-1, KRTAP21-1, KRTAP4-3, LAGE3, LAMTOR4, LARP1, LARS2, LCE1F, LCE2C, LEF1, LENG1,
LENG8, LGALS9, LGALS9B, LIG3, LRRC37B, LSM12, LSM14A, LST1, MAFG, MAPK14, MAPKAPK2, MAPKAPK5, MAPRE1, MAST2, MBTD1, MBTPS2, MCMBP, MCTS1, MEAF6, MED19, MED24, MED7, METTL1, MICOS10, MIIP,
MIMS1, MIOS, MIPEP, MMGT1, MRE11, MRM2, MRPL16, MRPL17, MRPL19, MRPL20, MRPL22, MRPL24, MRPL28, MRPL46, MRPL50, MRPL51, MRPL58, MRPS15, MRPS17, MRPS18B, MRPS2, MRPS25, MRPS26, MRPS28, MRPS35,
MRPS6, MRPS7, MSH2, MT1A, MTHFD1, MTRF1L, MUC20, MYB, MYBL2, MZT2A, MZT2B, NAA30, NAA35, NAF1, NASP, NCKAP1, NCOA4, NDE1, NDUFA1, NDUFA13, NDUFA2, NDUFA3, NDUFA6, NDUFA8, NDUFA9,
NDUFAF4, NDUFAF6, NDUFAF7, NDUFB1, NDUFB11, NDUFB4, NDUFB5, NDUFB6, NDUFB8, NDUFC1, NDUFS1, NDUFS2, NDUFS3, NDUFS7, NDUFV1, NFE2L2, NFE2L3, NFRKB, NISCH, NOA1, NPM1, NR2C2AP, NRDC, NSUN4, NXT1,
OR13C8, OR1E2, OR4K1, OR4N2, OR8A1, ORC3, PARL, PARS2, PCM1, PDCD6, PDCD6IP, PDE12, PDSS1, PGLS, PHF12, PIGS, PIK3CA, PIM1, PITRM1, PNKP, POLR2M, POT1, POU3F2, PPA2, PPCS,
PRADC1, PRCC, PRDM10, PRKRIP1, PSPC1, PSTK, PTMS, PTP4A1, PTTG1, PYURF, QRSL1, RAB10, RAB43, RABIF, RABL2A, RAD51B, RBM12, RCC1L, REV3L, REXO2, RHOF, RMI2, RNF168, RPL13A, RPL15,
RPL21, RPL23A, RPL35A, RPL36A, RPL6, RPL7L1, RPS10, RPS2, RPSA, RPUSD4, RRAGA, RRN3, RRP36, RSPH9, RTN4IP1, RTTN, SAMD4B, SCO1, SEC31A, SEPHS2, SEPTIN10, SEPTIN14, SFR1, SHLD2, SINHCAF,
SIVA1, SLC20A1, SLC25A26, SLC25A28, SLC25A38, SLC25A5, SLC2A1, SLC31A1, SLC35B2, SLC38A2, SLC39A10, SLC4A7, SLC6A8, SLC7A1, SMARCA4, SMARCC1, SMG1, SMIM3, SMS, SNRPA, SNRPD3, SOX2, SPAG5, SPIC, SPRR1B,
SRSF9, SSBP1, SSH2, SSR2, STN1, SUMO2, SUOX, SUPT20H, SUZ12, SVBP, SYNCRIP, TADA1, TADA2A, TADA2B, TADA3, TAF11, TAF13, TAF3, TAF4, TAF5L, TAF6L, TAFAZZIN, TAGLN2, TBC1D28, TBC1D5,
TCERG1, TEDC1, TEDC2, TEFM, TEN1, TEX44, TFAP4, THOC6, TIMM17A, TKT, TMEM11, TMEM167A, TMEM242, TMSB4X, TMX2, TRMT6, TRMT61A, TRNAU1AP, TRPS1, TSC22D2, TSEN34, TUBD1, TUBE1, TUBG2, TXNRD1,
UBA6, UBALD2, UBAP2L, UBE2S, UBE2V1, UBE2Z, UBR5, UNC45A, UNK, UQCC3, UQCRB, UQCRQ, USE1, UTP14A, VMA21, VOPP1, VPS16, VPS29, VPS53, VPS54, WAPL, WARS2, WDR36, WDR4, WDR59,
WDR70, XAGE3, XRCC2, XYLT2, YEATS2, YME1L1, YWHAZ, ZFAND5, ZFC3H1, ZMYND8, ZNF217, ZNF417, ZNF706, ZNF710, ZNG1A
